# Metal ion oxidoreductases, nad or nadp as acceptor (OXRMINAD)

Organism: Drosophila melanogaster
Source: FlyBase gene groups

Members (1):
- CG14882 (uncharacterized protein)

Identifier: FBgg0001032
Parent terms: subgroup of Metal ion oxidoreductases (OXRMI)
